Organism: Mus musculus
Source: MSigDB 2026.2.Mm, GO biological process

Members (8):
- Atp4a (ATPase, H+/K+ exchanging, gastric, alpha polypeptide)
- Atp4b (ATPase, H+/K+ exchanging, beta polypeptide)
- Atp6v1b1 (ATPase, H+ transporting, lysosomal V1 subunit B1)
- Cckbr (cholecystokinin B receptor)
- Rogdi (rogdi homolog)
- Slc4a3 (solute carrier family 4 (anion exchanger), member 3)
- Tcirg1 (T cell, immune regulator 1, ATPase, H+ transporting, lysosomal V0 protein A3)
- Wdr72 (WD repeat domain 72)

Set: GOBP_PH_REDUCTION
pH reduction
Exact source: GO:0045851
